microRNA set: HLA-C
Species: Homo sapiens
Database: miEAA, miRTarBase mature

microRNAs (53):
hsa-let-7e-5p hsa-miR-1249-5p hsa-miR-1299 hsa-miR-148a-3p hsa-miR-148b-3p hsa-miR-149-3p hsa-miR-152-3p hsa-miR-3144-5p hsa-miR-3151-5p hsa-miR-3183 hsa-miR-3191-3p hsa-miR-3191-5p hsa-miR-326 hsa-miR-330-5p hsa-miR-3672 hsa-miR-423-3p hsa-miR-4302 hsa-miR-4447 hsa-miR-4472 hsa-miR-4524a-3p hsa-miR-4652-5p hsa-miR-4660 hsa-miR-4697-3p hsa-miR-4723-3p hsa-miR-4728-5p
hsa-miR-484 hsa-miR-491-5p hsa-miR-518c-5p hsa-miR-542-5p hsa-miR-6128 hsa-miR-6733-3p hsa-miR-6742-5p hsa-miR-6750-5p hsa-miR-6764-3p hsa-miR-6768-5p hsa-miR-6769b-3p hsa-miR-6777-5p hsa-miR-6785-5p hsa-miR-6796-5p hsa-miR-6797-5p hsa-miR-6800-3p hsa-miR-6810-5p hsa-miR-6817-3p hsa-miR-6822-5p hsa-miR-6824-3p hsa-miR-6825-5p hsa-miR-6854-5p hsa-miR-6864-3p hsa-miR-6883-5p hsa-miR-6889-5p
hsa-miR-767-5p hsa-miR-8089 hsa-miR-875-3p
